hsa-miR-523-5p
Homo sapiens, ENCORI (starBase), predicted sites supported by Argonaute CLIP-seq

Targets (303):
ARHGAP5, TRAK1, NFKBIZ, GTF2A1, HIPK2, HOXB3, TPD52, MRPL42, PDLIM5, TEAD1, ECHDC1, NAB1, SEPTIN2, NCOA4, SOX5, LMTK2, SDC4, PGK1, RNF14, NFE2L1, DTX3L, MKLN1, INPP5F, LCP1, PTDSS1,
STARD4, ETNK1, ELK3, TMEM248, ZNF217, PPP4R3B, ATL3, CRIPT, MME, TRIM47, WASL, DSG2, AL096711.2, SESN2, TSLIG2, PLEKHA3, GTF3C4, NCAPG2, CREB1, NPR3, SLC31A1, PDHX, CYP51A1, BATF3, ADAM9,
AVL9, MAPK8, ARL2BP, LRRC58, SH3PXD2A, RUNX1, TMEM127, SCOC, NRAS, MMP1, EIF2AK1, STAU2, MYO6, TCF4, CASP2, NUCKS1, YIPF5, PSMD12, ARFGEF3, ITSN1, MMUT, ADAMTS12, CELF1, TMEM167A, ATP11C,
RNF111, GOLPH3, ESM1, RRM2B, CBX1, PAICS, WDR76, CAB39, CALD1, MBNL3, MANEA, SMAD5, NXPE3, PI15, CNTNAP1, CELF2, SLC25A40, RRP15, KIAA0408, ZCCHC10, SRSF5, PRKAB2, SLC16A1, SDHAF2, RERE,
CCNL1, ZSWIM6, FEZ2, ITGAV, CD44, EPB41, SAV1, PRKAR1A, AFF4, WNK1, BPNT2, PDZD8, TMX3, GRPEL2, ACP1, THBS1, ZNF223, VKORC1L1, IL6ST, TMEM123, TMCO1, CCDC43, M6PR, PIK3AP1, TRAF6,
RSL24D1, AHR, AEN, PPP4R3A, NAT10, RBM27, PMEPA1, C1QBP, NRCAM, PRRC2C, MMP16, PROX1, NHLRC2, SAPCD2, LAMC1, CBX3, RASSF3, CBX4, ZNF275, PGM2L1, OCIAD1, SLC26A2, TFRC, SLC39A10, TAF11,
RHOBTB3, DKK1, CCNG1, REG1B, H3-3B, KLF10, RIOK1, ACSL6, G3BP1, SHOC2, SERP1, CD9, LCOR, RPRD2, TJAP1, OCRL, ERC1, ZNF592, ZNF587, PRKAR2B, TBC1D2B, WDFY3, CDC5L, PAFAH1B1, PEX5L,
CREBRF, ELL2, PGM3, SIX1, SHANK2, DDX21, TRIM2, RORA, SLC25A33, TNFRSF10B, SLC39A6, MAP2, RSPRY1, THBD, NUDT16, PID1, ETV5, SMC4, LPGAT1, CLEC17A, HMOX1, GPAM, PANK3, KCNH8, ZBTB34,
TIMM10B, PAN3, IP6K2, SSX2IP, HECTD4, EEF1E1, RHOT1, RNF40, TANC2, SACS, RHOA, SSR3, WAPL, ZNF367, GNAQ, ADD3, ZNF37A, ZNF516, ZRANB1, QKI, MN1, BEND4, HNRNPR, EFNB2, ANLN,
FSAF1, PUM2, SEC14L1, SNX1, ZNF791, FSD1L, SELENOI, SNX27, ACSL4, LIFR, ZFP36L1, HNRNPC, DTL, BRWD3, TMEM170B, GMFB, BCL2L2, RND3, NFIB, PTPN4, CACYBP, CDK6, USP8, HDIP1, ERLIN2,
GOLGB1, RABEP1, UNC13B, EPB41L5, RAB14, AMD1, TERF2IP, CUL3, RCAN2, MTHFR, ATG14, ZNF451, LPP, DDHD2, ZBTB10, PPP6R3, JMJD1C, EGLN3, VMA21, SOCS6, RDH10, PCDHGC3, CALM1, ZMAT3, LRATD2,
C1QTNF6, CLCN5, MEF2D, ATP2A2, TTLL7, HSDL1, ONECUT2, CCDC6, YAP1, YPEL5, HIPK3, RNF182, MTAP, PRKAA2, UBE2J1, CHERP, ZNF652, AXL, ASB13, SPCS3, PBDC1, PIGM, SNN, RC3H1, CALCRL,
PHF6, CLK4, PAPPA
